Organism: Mus musculus
Source: Rat Genome Database disease ontology annotations
Evidence codes: IAGP association of genotype and phenotype; ISO sequence orthology

Genes annotated directly (1):
- Relt (RELT tumor necrosis factor receptor): IAGP from MouseDO; ISO from OMIM; ISO from ClinVar PMID:25741868

Disease: amelogenesis imperfecta type 3C
An amelogenesis imperfecta type 3 that is characterized by hypocalcified enamel in both the primary and secondary dentition and that has material basis in homozygous mutation in the RELT gene on chromosome 11q13.
Identifier: DOID:0111722
Synonyms: AI3C; amelogenesis imperfecta, hypocalcification type, autosomal recessive; amelogenesis imperfecta type IIIC; RELT-RELATED CONDITION
Parent terms: is a autosomal recessive disease; is a amelogenesis imperfecta type 3
